# arrb2

Organism: Homo sapiens
Source: Harmonizome dataset GeneRIF Biological Term Annotations
Set type: biological term
Association: gene-biological term associations from literature-supported statements describing functions of genes
Measurement: association by literature curation

arrestin, beta 2. Members of arrestin/beta-arrestin protein family are thought to participate in agonist-mediated desensitization of G-protein-coupled receptors and cause specific dampening of cellular responses to stimuli such as hormones, neurotransmitters, or sensory signals. Arrestin beta 2, like arrestin beta 1, was shown to inhibit beta-adrenergic receptor function in vitro. It is expressed at high levels in the central nervous system and may play a role in the regulation of synaptic receptors. Besides the brain, a cDNA for arrestin beta 2 was isolated from thyroid gland, and thus it may also be involved in hormone-specific desensitization of TSH receptors. Multiple alternatively spliced transcript variants encoding different isoforms have been found for this gene. [provided by RefSeq, Mar 2012] (NCBI Entrez Gene Database, 409)

Genes (3):
ARRB1 HCAR1 ARRB2
